Gene set: hypotonic
Species: Homo sapiens
Database: Harmonizome dataset GeneRIF Biological Term Annotations
Set type: biological term
Association: gene-biological term associations from literature-supported statements describing functions of genes
Measurement: association by literature curation

Genes (14):
ACTN4 AQP1 AQP5 ATM CLNS1A ITGA5 ITGB1 OSR1 OXSR1 SLC12A1 SLC12A6 STK39 TRPV4 WNK1
